Organism: Bos taurus
Source: Gene Ontology annotations
Aspect: molecular function
Evidence codes: IBA biological aspect of ancestor; IEA electronic annotation; ISS sequence or structural similarity

Genes annotated directly (6):
- LOC112441507 (bone marrow stromal antigen 2): enables, IBA
- NGF (nerve growth factor): enables, ISS
- FETUB (fetuin B): enables, ISS; IBA; IEA
- TIMP1: enables, IEA; ISS; IBA
- LOC618737 (bone marrow stromal antigen 2): enables, IBA
- SPOCK2 (SPARC (osteonectin), cwcv and kazal like domains proteoglycan 2): enables, IBA

Genes annotated directly: enables, IEA (5):
- SPOCK1 (SPARC (osteonectin), cwcv and kazal like domains proteoglycan 1)
- RARRES1 (retinoic acid receptor responder 1)
- RECK (reversion inducing cysteine rich protein with kazal motifs)
- MIMS1 (mitochondrial inner membrane scaffold 1)
- LXN (latexin)

Genes annotated directly: enables, IEA; IBA (4):
- LOC112442231
- TIMP2
- TIMP3
- TIMP4

GO term: metalloendopeptidase inhibitor activity
Binds to and stops, prevents or reduces the activity of metalloendopeptidases, enzymes that catalyze the hydrolysis of nonterminal peptide bonds in a polypeptide chain and contain a chelated metal ion at their active sites which is essential to their catalytic activity.
Identifier: GO:0008191
Parent terms: is a endopeptidase inhibitor activity
